arachidonate-CoA ligase activity
Danio rerio, Gene Ontology annotations

Catalysis of the reaction: arachidonate + ATP + CoA = AMP + arachidonoyl-CoA + diphosphate + H+.

Identifier: GO:0047676
Parent terms: is a long-chain fatty acid-CoA ligase activity
Aspect: molecular function
Evidence codes: IBA biological aspect of ancestor; IEA electronic annotation

Genes annotated directly (4):
- acsbg2 (acyl-CoA synthetase bubblegum family member 2): enables, IEA
- acsl2 (acyl-CoA synthetase long chain family member 2): enables, IEA
- acsl5 (acyl-CoA synthetase long chain family member 5): enables, IEA; IBA
- acsl6 (acyl-CoA synthetase long chain family member 6): enables, IEA
